Organism: Rattus norvegicus
Source: Gene Ontology annotations
Aspect: molecular function
Evidence codes: IBA biological aspect of ancestor; IPI physical interaction

Genes annotated directly (2):
- Clic6 (CLIC family member 6): enables, IPI with Drd4 PMID:14499480; IBA
- Ppp1r1b (protein phosphatase 1, regulatory (inhibitor) subunit 1B): enables, IPI with Drd4 PMID:19465068

GO term: D4 dopamine receptor binding
Binding to a D4 dopamine receptor.
Identifier: GO:0031751
Parent terms: is a dopamine receptor binding
